PMC2778342__F2
Homo sapiens, Harmonizome dataset PFOCR Pathway Figure Associations 2023

Roles of the selected genes in the DSBR pathway (Pathway Figure Optical Character Recognition, )

Study: PMC2778342
Link: https://pfocr.wikipathways.org/figures/PMC2778342__F2.html
Set type: pathway

Genes (18):
XRCC5, XRCC4, ZNF350, CHEK2, ATM, RAD51, RAD52, RAD54L, RAD50, BRCA2, BRIP1, LIG4, BRCA1, XRCC3, RAD21, TP53, XRCC6, XRCC2
